HYAL2
Homo sapiens, Harmonizome dataset Pathway Commons Protein-Protein Interactions

hyaluronoglucosaminidase 2. This gene encodes a weak acid-active hyaluronidase. The encoded protein is similar in structure to other more active hyaluronidases. Hyaluronidases degrade hyaluronan, one of the major glycosaminoglycans of the extracellular matrix. Hyaluronan and fragments of hyaluronan are thought to be involved in cell proliferation, migration and differentiation. Although it was previously thought to be a lysosomal hyaluronidase that is active at a pH below 4, the encoded protein is likely a GPI-anchored cell surface protein. This hyaluronidase serves as a receptor for the oncogenic virus Jaagsiekte sheep retrovirus. The gene is one of several related genes in a region of chromosome 3p21.3 associated with tumor suppression. This gene encodes two alternatively spliced transcript variants which differ only in the 5' UTR.[provided by RefSeq, Mar 2010] (NCBI Entrez Gene Database, 8692)

Link: http://www.ncbi.nlm.nih.gov/gene/8692
Set type: interacting protein
Association: protein-protein associations from low-throughput or high-throughput protein-protein interaction data
Measurement: association by data aggregation

Genes (1):
- MST1R (macrophage stimulating 1 receptor)
